# GOBP_LIPOSACCHARIDE_METABOLIC_PROCESS

Organism: Homo sapiens
Source: MSigDB 2026.2.Hs, GO biological process

liposaccharide metabolic process

Members (119):
MIR16-1, CWH43, PLEKHA8, PIGB, PIGZ, GBA2, PIGM, DEGS1, ST3GAL4, PNLIPRP2, SCARB2, UGCG, PIGH, TM9SF2, GM2A, PIGT, B4GALT5, FA2H, B3GNT5, PGAP4, LCT, PIGO, HEXA, FUT9, CERK,
B3GALT1, ST3GAL1, ST8SIA4, SPTLC2, PIGK, GLA, GLB1, ST8SIA3, SGMS1, GAL3ST3, ST6GALNAC5, PSAP, FUT4, FUT6, AOAH, SUMF1, GBA3, B4GALT4, GPAA1, ST3GAL3, ABCA2, PRKCD, GBGT1, DPM1, PRKAA1,
NEU4, NAGA, PIGA, FUCA1, SPTLC1, SUMF2, ST6GALNAC6, B4GALT6, PGAP2, ST8SIA6, B3GALNT1, GLTP, LARGE1, PIGP, PGAP3, HEXB, A4GALT, ST3GAL6, B3GALT4, ST6GALNAC3, FUT1, ST3GAL2, PIGQ, ST3GAL5, ENPP7,
ARV1, PIGL, ST8SIA1, PIGW, PIGC, PIGX, M6PR, NEU2, DPM3, GAL3ST2, SPTSSA, ST8SIA2, B3GALT2, GAL3ST4, CLN6, B4GALNT1, SMPD1, GALC, DPM2, ARSA, PIGN, NEU3, PIGY, UGT8, MPPE1,
CERS2, NEU1, SCCPDH, GBA1, MIR195, PIGG, KDSR, ST8SIA5, B4GALT3, MIR127, A3GALT2, GAL3ST1, FUT2, PIGU, ST6GALNAC4, PIGV, PIGS, SLC30A5, PIGF

Exact source: GO:1903509
